# Cell cycle: chromosome dynamics: SMC

Organism: Caenorhabditis elegans
Source: WormCat

Genes (7):
- nse-1 (Phorbol-ester/DAG-type domain-containing protein)
- smc-5 (Structural maintenance of chromosomes protein 5)
- smc-6 (Structural maintenance of chromosomes protein 6 homolog smc-6)
- smc-3 (Structural maintenance of chromosomes protein 3)
- him-1 (Structural maintenance of chromosomes protein 1)
- C23H4.6 (AAA_23 domain-containing protein;RecF/RecN/SMC N-terminal domain-containing protein)
- smcl-1 (Structural maintenance of chromosomes-like protein 1)
